# ectoplacental cone

Organism: Mus musculus
Source: Alliance of Genome Resources curated wild-type expression
Aspect: anatomical structure

Genes expressed here (256):
- Hnrnpl: (TS09, immunohistochemistry) PMID:37148985; (TS11, immunohistochemistry) PMID:37148985; 1 more
- Cdh3: (TS09, immunohistochemistry) PMID:3539943
- Maged2: (TS10, RT-PCR); (TS08, RT-PCR)
- Krt5: (TS09, immunohistochemistry) PMID:23911870
- Acvr2b: (TS11, RNA in situ) PMID:7748787; (TS07, RNA in situ) PMID:7748787; 1 more
- Emilin2: (TS12, RNA in situ) PMID:14996434
- Lztr1: (TS09, RNA in situ) PMID:14613977
- Lif: (TS07, RNA in situ) PMID:8843390; (TS12, RNase protection) PMID:7689430
- Sdc1: (TS09, immunohistochemistry) PMID:1765004; (TS11, immunohistochemistry) PMID:1765004
- Nhlrc2 (NHL repeat containing 2): (TS11, knock-in reporter) PMID:35258166
- Cripto: (TS11, RNA in situ) PMID:7881126
- Slc22a3: (TS11, RT-PCR) PMID:11641723
- Dsp: (TS08, immunohistochemistry) PMID:16086310
- Limk1: (TS11, RNA in situ) PMID:8541208
- Prl7c1: (TS13, RNA in situ) PMID:18662396
- Notch2: (TS11, RNA in situ) PMID:23665443; (TS13, RNA in situ) PMID:23665443
- Cd81: (TS11, RT-PCR) PMID:9584186
- Nek6: (TS14, RNA in situ) PMID:11744387
- Magea10: (TS10, RT-PCR); (TS08, RT-PCR)
- Prl3b1: (TS13, RNA in situ) PMID:18662396
- Runx1: (TS11, knock-in reporter) PMID:17377529; (TS09, knock-in reporter) PMID:17377529
- Smarca4: (TS07, immunohistochemistry) PMID:27185875; (TS09, immunohistochemistry) PMID:27185875; 1 more
- Prl5a1: (TS13, RNA in situ) PMID:18662396
- Nid2: (TS11, RNA in situ) PMID:15895400
- Mageb16: (TS10, RT-PCR); (TS08, RT-PCR)
- Mpg: (TS09, RT-PCR) PMID:7589805
- Sfmbt2: (TS11, RNA in situ) PMID:17302988
- Magel2: (TS08, RT-PCR); (TS10, RT-PCR)
- Vps26a: (TS10, RNA in situ) PMID:1638986; (TS13, RNA in situ) PMID:1638986; 1 more
- Pam16 (presequence translocase-asssociated motor 16): (TS09, immunohistochemistry) PMID:12704206
- Col4a1 (collagen, type IV, alpha 1): (TS11, RNA in situ) PMID:15895400
- Ccnd3: (TS10, RNA in situ); (TS08, RNA in situ) PMID:9603423; 2 more
- Ascl2 (achaete-scute family bHLH transcription factor 2): (TS15, RNA in situ) PMID:14749382; (TS15, RNA in situ) PMID:10995572; 20 more
- Prl2c5: (TS13, RNA in situ) PMID:18662396
- Timeless: (TS11, RNA in situ) PMID:10903565; (TS11, RNA in situ) PMID:12875843
- Ahnak: (TS11, immunohistochemistry) PMID:14516657
- Pdgfra: (TS10, immunohistochemistry) PMID:9199674; (TS12, immunohistochemistry) PMID:9199674; 2 more
- Slc2a3: (TS09, immunohistochemistry) PMID:18948350; (TS08, immunohistochemistry) PMID:18948350
- Sox17: (TS12, RNA in situ) PMID:11973269
- Rhox4b: (TS12, RNA in situ) PMID:14648851
- Csf1r: (TS09, RNA in situ) PMID:10438963; (TS11, RNA in situ) PMID:10438963
- Ran: (TS10, RNA in situ) PMID:11900983; (TS11, RNA in situ) PMID:11900983
- Cnr1: (TS15, immunohistochemistry) PMID:20837524
- Pofut2: (TS09, knock-in reporter) PMID:20637190
- Sct (secretin): (TS09, RNA in situ) PMID:24859262; (TS11, RNA in situ) PMID:24859262
- Efna1 (ephrin A1): (TS07, immunohistochemistry) PMID:17039519
- Tmed2: (TS07, RNA in situ) PMID:20178780; (TS09, RNA in situ) PMID:20178780; 1 more
- Emilin1: (TS11, RNA in situ) PMID:12475644; (TS09, RNA in situ) PMID:12475644
- Prl4a1 (prolactin family 4, subfamily a, member 1): (TS13, RNA in situ) PMID:18662396
- Gpx2 (glutathione peroxidase 2): (TS11, RNA in situ) PMID:21323725
- Tjp3: (TS11, immunohistochemistry) PMID:18172007
- Mbtps1: (TS11, RNA in situ) PMID:25652402
- Tgfbr2: (TS13, immunohistochemistry) PMID:9879710; (TS15, immunohistochemistry) PMID:9879710
- Gpx3: (TS13, RNA in situ) PMID:21948268; (TS11, RNA in situ) PMID:21948268
- Magee1: (TS08, RT-PCR); (TS10, RT-PCR)
- Gpx4: (TS11, RNA in situ) PMID:16684775; (TS09, RNA in situ) PMID:16684775
- Kit: (TS14, RNA in situ) PMID:1811937
- Ptma: (TS09, RNA in situ) PMID:7851522
- Brpf3: (TS15, knock-in reporter) PMID:26677226
- Rac1 (Rac family small GTPase 1): (TS11, RT-PCR) PMID:22075471
- Dusp9: (TS14, RNA in situ) PMID:11988087; (TS11, RNA in situ) PMID:11988087; 1 more
- Tfdp1: (TS13, immunohistochemistry) PMID:12588846
- Arid5b: (TS10, RNA in situ) PMID:11404092
- Cdkn1c: (TS11, immunohistochemistry) PMID:11062258; (TS11, RT-PCR) PMID:9584186
- Prl3d2: (TS13, RNA in situ) PMID:18662396
- Prl3d3: (TS13, RNA in situ) PMID:18662396
- Samd1: (TS17, RT-PCR) PMID:36810619; (TS13, RT-PCR) PMID:36810619
- Nasp: (TS11, RNA in situ) PMID:10885754
- Prl3d1: (TS13, RNA in situ) PMID:18662396
- Arhgef16: (TS11, RNA in situ) PMID:14613977; (TS09, RNA in situ) PMID:14613977
- Bmpr1a: (TS09, RNA in situ) PMID:7750489; (TS13, RNA in situ) PMID:7750489
- Plaur: (TS11, RNA in situ) PMID:8798151; (TS09, RNA in situ) PMID:8798151
- Hmox1: (TS09, immunohistochemistry) PMID:15081633
- Dll1: (TS11, RNA in situ) PMID:23665443
- Stra6: (TS11, RNA in situ) PMID:10727869
- Prl7d1: (TS13, RNA in situ) PMID:18662396
- Magea4: (TS10, RT-PCR); (TS08, RT-PCR)
- Mmp9: (TS11, RNA in situ) PMID:7743917
- Ncf1: (TS11, immunohistochemistry) PMID:22075471; (TS11, RT-PCR) PMID:22075471
- H2az1: (TS13, RNA in situ) PMID:26363621
- Efna3: (TS07, immunohistochemistry) PMID:17039519
- Brpf1: (TS13, knock-in reporter) PMID:24646517; (TS16, knock-in reporter) PMID:24646517
- Tet3: (TS13, RNA in situ) PMID:29108636
- Mageb3: (TS10, RT-PCR); (TS08, RT-PCR)
- Slc38a4: (TS13, immunohistochemistry) PMID:31570606
- Mageb18: (TS08, RT-PCR); (TS10, RT-PCR)
- Flvcr1: (TS13, RNA in situ) PMID:18258918
- Hspa1a (heat shock protein family A (Hsp70) member 1A): (TS12, nuclease S1) PMID:3582732; (TS17, northern) PMID:3582732
- Gtf2ird1 (general transcription factor II I repeat domain-containing 1): (TS13, immunohistochemistry) PMID:28746876
- Sox9: (TS11, RNA in situ) PMID:9119111
- Hsd17b12: (TS13, knock-in reporter) PMID:20130115
- Lrp2: (TS15, immunohistochemistry) PMID:14983511; (TS08, immunohistochemistry) PMID:14983511; 1 more
- Tead4: (TS09, RNA in situ) PMID:17913785
- Elk3: (TS11, RNA in situ) PMID:11287193; (TS13, RNA in situ) PMID:11287193
- Adm: (TS09, immunohistochemistry) PMID:9808778; (TS13, RNA in situ) PMID:9808778; 1 more
- Bsg: (TS11, RNA in situ) PMID:9639355; (TS07, RNA in situ) PMID:9639355; 1 more
- Magea2: (TS10, RT-PCR); (TS08, RT-PCR)
- Tead3: (TS09, RNA in situ) PMID:9671946; (TS11, RNA in situ) PMID:9671946
- Gata2: (TS10, RNA in situ) PMID:9028937; (TS11, RNA in situ) PMID:7720565; 1 more
- Kif4: (TS11, RNA in situ) PMID:23362347
- Irx3: (TS09, RNA in situ) PMID:9486539
- Mki67 (antigen identified by monoclonal antibody Ki 67): (TS11, immunohistochemistry) PMID:18948350; (TS08, immunohistochemistry) PMID:28766996; 1 more
- Epo: (TS08, immunohistochemistry)
- Prl7b1: (TS13, RNA in situ) PMID:18662396
- Ext1: (TS09, RNA in situ) PMID:10926768; (TS11, RNA in situ) PMID:10926768
- Yy1: (TS11, RNA in situ) PMID:10490658
- Racgap1: (TS09, RNA in situ) PMID:11287179
- Prl2a1: (TS13, RNA in situ) PMID:18662396
- Cdh1: (TS11, RNA in situ) PMID:15673570; (TS08, immunohistochemistry) PMID:28766996; 2 more
- Ctsd: (TS11, western) PMID:10633857; (TS11, northern) PMID:10633857; 2 more
- Prl2c2: (TS13, RNA in situ) PMID:25446274; (TS13, RNA in situ) PMID:18662396
- Eomes: (TS11, knock-in reporter) PMID:19830823
- Fst: (TS15, RT-PCR) PMID:24514266
- Kitl: (TS11, RNA in situ) PMID:1811937
- Zfp281: (TS09, immunohistochemistry) PMID:31067460; (TS11, immunohistochemistry) PMID:31067460
- Krt8: (TS13, immunohistochemistry) PMID:12588846; (TS11, immunohistochemistry) PMID:11062258; 5 more
- Tle3: (TS09, RNA in situ) PMID:8989517
- Cxcl14: (TS09, RNA in situ) PMID:19626669; (TS11, RNA in situ) PMID:19626669
- Itgav (integrin alpha V): (TS11, immunohistochemistry) PMID:9916011
- Phb1: (TS09, knock-in reporter) PMID:17932104
- Aplnr: (TS12, RNA in situ) PMID:10473142
- Itgb1: (TS11, immunohistochemistry) PMID:9916011
- Bap1: (TS09, immunohistochemistry) PMID:34170818
- Hdac1: (TS11, immunohistochemistry) PMID:12032080; (TS11, RNA in situ) PMID:12032080
- Thbd: (TS11, knock-in reporter) PMID:8681807; (TS10, knock-in reporter) PMID:8681807
- Dlx3: (TS11, RNA in situ) PMID:18448564; (TS13, RNA in situ) PMID:9874789
- Mapk1: (TS09, immunohistochemistry) PMID:14566055; (TS09, immunohistochemistry) PMID:12925581; 4 more
- Myc: (TS11, RNA in situ) PMID:9519870
- Aplf: (TS11, immunohistochemistry) PMID:33277378
- Rela: (TS13, RNA in situ) PMID:10402669; (TS15, RNA in situ) PMID:10402669
- Msx1 (msh homeobox 1): (TS11, RNA in situ) PMID:1353971; (TS12, RNA in situ) PMID:2565810; 1 more
- Matn4: (TS11, immunohistochemistry) PMID:11279097
- Hsd17b7: (TS15, immunohistochemistry) PMID:18669642
- Ctsj: (TS11, RT-PCR) PMID:10510293
- Flt1: (TS12, RNA in situ) PMID:7647376; (TS11, RNA in situ) PMID:8573716
- Ccn1: (TS13, RNA in situ) PMID:1419914
- Tmprss2: (TS12, RNA in situ) PMID:11169526; (TS14, RNA in situ) PMID:11169526
- Tet1: (TS13, RNA in situ) PMID:29108636
- Zdbf2linc: (TS15, RT-PCR) PMID:23764515
- Trim28: (TS09, RNA in situ) PMID:10851139
- Prl2c3 (prolactin family 2, subfamily c, member 3): (TS13, RNA in situ) PMID:18662396
- Dll3 (delta like canonical Notch ligand 3): (TS11, RNA in situ) PMID:23665443
- Ctsl: (TS13, northern) PMID:10633857; (TS11, western) PMID:10633857; 2 more
- Rhox5: (TS10, immunohistochemistry) PMID:7958444; (TS11, RNA in situ) PMID:7958444; 1 more
- Kdr: (TS10, RNA in situ) PMID:7647376; (TS11, RNA in situ) PMID:8573716; 1 more
- Tet2: (TS13, RNA in situ) PMID:29108636
- Faah: (TS15, immunohistochemistry) PMID:20837524
- Nog: (TS15, RT-PCR) PMID:24514266
- Kcnq1 (potassium voltage-gated channel, subfamily Q, member 1): (TS11, RT-PCR) PMID:9584186
- Maged1: (TS08, RT-PCR); (TS10, RT-PCR)
- Magee2: (TS10, RT-PCR); (TS08, RT-PCR)
- Hspg2: (TS11, RNA in situ) PMID:15895400
- Snai1 (snail family zinc finger 1): (TS09, RNA in situ) PMID:1483390; (TS11, immunohistochemistry) PMID:16568079; 4 more
- Itga4: (TS11, immunohistochemistry) PMID:9916011
- Rhbdf1: (TS09, RT-PCR) PMID:7589805
- Itga6: (TS11, immunohistochemistry) PMID:7583004; (TS09, immunohistochemistry) PMID:7583004
- Ncf4: (TS11, RT-PCR) PMID:22075471
- Kdm8 (lysine (K)-specific demethylase 8): (TS13, RNA in situ) PMID:22241836
- Slc7a5 (solute carrier family 7 (cationic amino acid transporter, y+ system), member 5): (TS11, RT-PCR) PMID:19193433; (TS11, immunohistochemistry) PMID:19193433; 1 more
- Itgb3: (TS11, immunohistochemistry) PMID:9916011
- Tipin: (TS11, RNA in situ) PMID:12875843
- Sod2: (TS13, RNA in situ) PMID:21710439; (TS11, RNA in situ) PMID:21710439
- Tfap2c: (TS13, immunohistochemistry) PMID:27121762; (TS09, RNA in situ) PMID:9765260; 5 more
- Dll4: (TS13, RNA in situ) PMID:23665443; (TS11, RNA in situ) PMID:23665443
- Prl6a1: (TS13, RNA in situ) PMID:18662396
- Mir465: (TS11, RNA in situ) PMID:35677715
- Cdx2: (TS11, RT-PCR) PMID:20081188; (TS11, RNA in situ) PMID:20081188; 1 more
- Elf5: (TS11, RNA in situ) PMID:29532590; (TS09, RNA in situ) PMID:22020251
- Pcp4: (TS13, RNA in situ) PMID:12609609; (TS11, RNA in situ) PMID:12609609
- Plet1: (TS11, RT-PCR) PMID:27121762; (TS12, RNA in situ) PMID:17302988; 1 more
- Igf2: (TS12, RNA in situ) PMID:1964408; (TS11, RT-PCR) PMID:1701096; 2 more
- Hmgb1: (TS11, RNA in situ) PMID:8180479
- Ctsb: (TS11, northern) PMID:10633857; (TS11, immunohistochemistry) PMID:10633857; 4 more
- Gadd45g: (TS11, RNA in situ) PMID:21843656
- Htra1: (TS13, RNA in situ) PMID:25446274; (TS11, RNA in situ) PMID:25446274
- Hgf: (TS11, RNA in situ) PMID:33455972
- Nucb2: (TS13, immunohistochemistry) PMID:28855042; (TS11, immunohistochemistry) PMID:28855042
- Ncf2: (TS11, immunohistochemistry) PMID:22075471; (TS11, RT-PCR) PMID:22075471
- Slc34a2: (TS15, RNA in situ) PMID:19233126; (TS13, RNA in situ) PMID:19233126
- Ada: (TS11, RNA in situ) PMID:9765260; (TS11, immunohistochemistry) PMID:9272950
- Mageb5: (TS08, RT-PCR); (TS10, RT-PCR)
- Klf6: (TS11, RNA in situ) PMID:10570007; (TS10, RNA in situ) PMID:10570007
- Hand1 (heart and neural crest derivatives expressed 1): (TS14, RNA in situ) PMID:18448564; (TS10, RNA in situ) PMID:7671815; 3 more
- Tex19.1 (testis expressed gene 19.1): (TS11, RNA in situ) PMID:22447323
- Plau: (TS13, RNA in situ) PMID:8798151; (TS11, RNA in situ) PMID:8798151; 1 more
- Cybb: (TS11, immunohistochemistry) PMID:22075471; (TS11, RT-PCR) PMID:22075471
- Vcam1: (TS11, immunohistochemistry) PMID:9916011
- Huwe1: (TS11, RNA in situ) PMID:23362347
- Slc2a1: (TS11, RNA in situ) PMID:1289053
- Kmt5a: (TS13, immunohistochemistry) PMID:37307441
- Mageb4: (TS08, RT-PCR); (TS10, RT-PCR)
- Mageh1: (TS10, RT-PCR); (TS08, RT-PCR)
- Epor: (TS08, immunohistochemistry)
- Prl8a9: (TS13, RNA in situ) PMID:18662396
- Rtcb: (TS09, immunohistochemistry) PMID:41524728
- Ahctf1: (TS07, RNA in situ) PMID:15507119; (TS09, RNA in situ) PMID:15507119
- Wnt7b: (TS08, RNA in situ) PMID:15880404; (TS09, RNA in situ) PMID:15880404
- Dnmt1: (TS11, western) PMID:8896980; (TS11, immunohistochemistry) PMID:8896980
- Lgr5: (TS13, RNA in situ) PMID:9920770
- Igf2r (insulin-like growth factor 2 receptor): (TS09, knock-in reporter) PMID:9076684
- Pcsk6: (TS09, RNA in situ) PMID:9291583
- Nr6a1: (TS11, RNA in situ) PMID:9323461
- Magea8: (TS08, RT-PCR); (TS10, RT-PCR)
- Mirc5: (TS11, knock-in reporter) PMID:28935707; (TS15, knock-in reporter) PMID:28935707; 1 more
- Lama1: (TS11, RNA in situ) PMID:15895400
- Selenop: (TS11, RNA in situ) PMID:18956332; (TS13, RNA in situ) PMID:18956332
- Sod3: (TS11, RNA in situ) PMID:21156216
- Mapk3: (TS08, immunohistochemistry) PMID:12925581; (TS09, immunohistochemistry) PMID:12925581; 4 more
- Krt18: (TS11, immunohistochemistry) PMID:22075471
- Fgf2: (TS10, immunohistochemistry) PMID:7734143
- Rybp: (TS09, immunohistochemistry) PMID:16055728; (TS08, immunohistochemistry) PMID:16055728
- Nsdhl: (TS09, immunohistochemistry) PMID:19631568
- Chrd: (TS15, RT-PCR) PMID:24514266
- Serpine2: (TS11, RNA in situ) PMID:8306878; (TS15, RNA in situ) PMID:8306878
- Plac1: (TS13, RNA in situ) PMID:29055961; (TS13, RNA in situ) PMID:10995572; 4 more
- Krt7: (TS11, RNA in situ) PMID:24859262
- Lrp1: (TS11, immunohistochemistry) PMID:1423604
- Mir465d: (TS11, RNA in situ) PMID:35677715
- Tpbpa (trophoblast specific protein alpha): (TS15, RNA in situ) PMID:29055961; (TS15, RNA in situ) PMID:41355474; 17 more
- Met: (TS11, RNA in situ) PMID:33455972
- Bmp8b: (TS11, RNA in situ) PMID:10894154
- Nid1: (TS11, RNA in situ) PMID:8286607; (TS13, RNA in situ) PMID:8286607
- Sfn: (TS08, RNA in situ) PMID:14613977; (TS10, RNA in situ) PMID:14613977
- Pnpla6: (TS10, knock-in reporter) PMID:14749382
- Cebpb: (TS11, RNA in situ) PMID:18448564
- Eftud2: (TS11, RNA in situ) PMID:31276534
- Krt19: (TS10, knock-in reporter) PMID:11062258; (TS09, immunohistochemistry) PMID:11062258; 3 more
- Magea6: (TS10, RT-PCR); (TS08, RT-PCR)
- Kdm3b: (TS09, knock-in reporter) PMID:29526734
- Mad2l2: (TS11, RT-PCR) PMID:24356953
- Tgfbr1: (TS15, immunohistochemistry) PMID:9879710; (TS13, immunohistochemistry) PMID:9879710
- Dnajb6: (TS13, knock-in reporter) PMID:10021343
- Kazn: (TS08, immunohistochemistry) PMID:16086310; (TS08, RT-PCR) PMID:16086310; 1 more
- H13: (TS11, RNA in situ) PMID:12972007
- Phlda2: (TS11, RNA in situ) PMID:12141432; (TS07, RNA in situ) PMID:10594239; 4 more
- H19: (TS11, RNA in situ) PMID:10926768; (TS11, RNA in situ) PMID:8026341; 4 more
- Dtl: (TS08, immunohistochemistry) PMID:35711069; (TS07, immunohistochemistry) PMID:35711069; 1 more
- Mybl2: (TS12, RNA in situ) PMID:8649849
- Cyba: (TS11, RT-PCR) PMID:22075471
- Mfap2: (TS13, RNA in situ) PMID:8262979
- Akt1: (TS15, immunohistochemistry) PMID:20837524
- Kctd11: (TS12, RNA in situ) PMID:12186855
- Pthlh: (TS09, RNA in situ) PMID:8840192
- Sox21: (TS13, RNA in situ) PMID:26491013
- Acvr1b: (TS09, RNA in situ) PMID:9512518
- Hoxc9: (TS11, RNA in situ) PMID:10903530
- Melk: (TS11, immunohistochemistry) PMID:10417823; (TS09, immunohistochemistry) PMID:10417823
- Gata3: (TS12, RNA in situ) PMID:7956841; (TS11, immunohistochemistry) PMID:28232602; 3 more
- Efnb1: (TS11, RNA in situ) PMID:10727869
- Lamb1: (TS11, RNA in situ) PMID:15895400
- Prdm1 (PR domain containing 1, with ZNF domain): (TS13, immunohistochemistry) PMID:22987638; (TS11, immunohistochemistry) PMID:22987638; 2 more
- Aff1: (TS11, RNA in situ) PMID:9365243
- Ptgs2: (TS15, western) PMID:20837524
- Prl8a1: (TS13, RNA in situ) PMID:18662396
- Mageb1: (TS10, RT-PCR); (TS08, RT-PCR)
- Tead1: (TS09, RNA in situ) PMID:8702974; (TS11, RNA in situ) PMID:8702974

Further genes annotated to more specific terms (12):
Jag1, St14, Frs2, Vegfa, Gcm1, Lamc1, Hopx, Jag2, Cd34, Prss8, Spint1, Pgf

Identifier: EMAPA:16059
Parent terms: part of polar trophectoderm
Child terms with annotated genes: cytotrophoblast (10); syncytiotrophoblast (14); secondary trophoblast giant cell (11)
